Organism: Caenorhabditis elegans
Source: Gene Ontology annotations
Aspect: molecular function
Evidence codes: IBA biological aspect of ancestor; IEA electronic annotation

Genes annotated directly (2):
- pyk-1: enables, IEA; IBA
- pyk-2: enables, IEA; IBA

GO term: pyruvate kinase activity
Catalysis of the reaction: ADP + H+ + phosphoenolpyruvate = ATP + pyruvate.
Identifier: GO:0004743
Parent terms: is a phosphotransferase activity, alcohol group as acceptor
